SESN1
Homo sapiens, miEAA, NPInter mature

microRNAs (94):
hsa-miR-212-3p hsa-miR-494-3p hsa-miR-155-3p hsa-miR-1202 hsa-miR-497-3p hsa-miR-15b-3p hsa-miR-195-3p hsa-miR-3155a hsa-miR-3156-5p hsa-miR-766-3p hsa-miR-302c-3p hsa-miR-320b hsa-miR-221-3p hsa-miR-1264 hsa-miR-320c hsa-miR-3180-3p hsa-miR-6838-5p hsa-miR-142-3p hsa-miR-643 hsa-miR-525-3p hsa-miR-9-5p hsa-miR-140-3p hsa-miR-29b-2-5p hsa-miR-491-3p hsa-miR-513b-5p
hsa-miR-15a-3p hsa-miR-4330 hsa-miR-466 hsa-miR-21-3p hsa-miR-1910-5p hsa-miR-224-3p hsa-miR-561-3p hsa-miR-645 hsa-miR-146a-3p hsa-miR-556-3p hsa-miR-708-3p hsa-miR-3144-3p hsa-miR-9-3p hsa-miR-484 hsa-miR-28-3p hsa-miR-551b-3p hsa-miR-4284 hsa-miR-125b-2-3p hsa-miR-16-1-3p hsa-miR-590-3p hsa-miR-664a-3p hsa-miR-558 hsa-miR-1180-3p hsa-miR-520a-3p hsa-miR-489-3p
hsa-miR-297 hsa-miR-29c-3p hsa-miR-320d hsa-miR-657 hsa-miR-429 hsa-miR-203a-3p hsa-miR-143-3p hsa-miR-488-3p hsa-miR-200c-3p hsa-miR-4295 hsa-miR-1257 hsa-miR-1248 hsa-miR-24-2-5p hsa-miR-320a-3p hsa-miR-301b-3p hsa-miR-377-3p hsa-miR-2276-3p hsa-miR-3065-3p hsa-miR-181b-3p hsa-miR-22-3p hsa-miR-3139 hsa-miR-424-3p hsa-miR-127-3p hsa-miR-132-3p hsa-miR-214-3p
hsa-miR-885-3p hsa-miR-513a-3p hsa-miR-425-5p hsa-miR-106a-3p hsa-miR-2114-3p hsa-miR-130a-3p hsa-miR-146b-3p hsa-miR-761 hsa-miR-4262 hsa-miR-4282 hsa-miR-4267 hsa-miR-548p hsa-miR-29a-3p hsa-miR-200b-3p hsa-miR-340-3p hsa-miR-1827 hsa-miR-454-3p hsa-miR-922 hsa-miR-100-3p
